Abnormal Placenta Labyrinth Morphology MP:0001716
Mus musculus, Enrichr library MGI Mammalian Phenotype Level 4 2024

Set type: genes associated with a phenotype
Resource: http://www.informatics.jax.org/

Genes (85):
Mpi, Cdkn1c, Map2k1, Pparg, Slk, Dlx3, Dlc1, Setd5, Egfr, Mapk14, Hsp90ab1, Egln1, Myh9, Nipbl, Ggnbp2, Cul4b, Tlk2, Itgb1, Fzr1, Raf1, Notch2, Ern1, Rtl1, Epcam, Fosl1,
Asb4, Tgif1, Braf, Mapk7, Ubp1, Itgb3, Ss18, Atf2, Spint1, Arap3, Dlk1, Emg1, Mecr, Gcm1, Llgl2, Foxd3, Hsd17b2, Il11ra1, Bcl9l, Fgg, Trip12, G6pdx, Birc6, Pak4, Rspo3,
Wnk1, Abca1, Pcgf6, Rxra, Med1, Adamts3, Socs3, Wnt2, ERVFRD-1, Fbxw8, Prdm1, Plk2, Gab1, Hsf1, Snx13, Sp3, Nsdhl, Cdx2, Pbrm1, Mapk1, Tgfbr1, Etv2, Calcrl, Setd2, Rictor,
Adm, Hus1, Hand1, Syde1, Dusp9, Mir127, Pgp, Met, Rb1, Chm
